Transcription factor: FOXJ1 (forkhead box J1)
Species: Homo sapiens
Database: ChEA3 tissue library, muscle
Content: genes co-expressed with the factor in samples of this tissue

Co-expressed genes (300):
PLA2G12B TUBB8P7 DHDH CRYBA4 NHLH1 EVPLL OC90 ALOXE3 TEX19 HCG4P8 LGI3 LL0XNC01-16G2.1 TMEM95 OR7E35P FMR1NB RP11-751L19.1 NPBWR1 RP11-529A4.12 HTR3C CRYBB2 HLA-G CABP2 DMRTB1 CHRNA2 RPS5P7
RP1-102G20.2 TNK1 KRTAP10-7 CFAP144P1 NLRP7 NANOS2 TIGD3 RP1-37N7.5 AP000593.5 TEKT1 U82695.5 CRLF2 XRCC6P1 PNLDC1 CCDC187 KRTAP10-4 OR7E11P HSPD1P10 DNAI2 CIR1P2 HSPA6 VCX3A HMGB1P26 THOC6 LHX5
TPSP2 CFAP53 DNMT3L TUBB8P8 ATP2B3 RP11-358N4.3 RP11-505O17.1 RIPPLY1 SERPINC1 MYLKP1 VCX KRT78 KRT18P3 PRSS29P OR14I1 AP000648.6 DEDD2 TRIML2 PRR30 ACSM1 NUDC KRTAP10-3 ZFAND2A MRGPRX2 TMPRSS9
RP11-720N19.1 ERICH5 SERINC4 IMPDH1P10 DHX34 RLN3 TARM1 HSPA7 EDN2 TEKT3 RP11-358N4.6 PRSS55 CD1A MTND4P24 TCERG1L AC114814.2 KRT18P16 IGBP1P4 KRTAP19-5 GLOD5 HSPH1 DNAAF3 RP11-434D2.11 NSG2 PRM1
GALNT9 MTND5P11 IFNL2 SLC25A41 BTN1A1 CIMIP1 TRIM64DP PUDPP3 IL31 STIP1 MMP25 RSRC2 TULP2 MEF2B RP11-309L24.6 DRD5 RP11-616M22.9 VSTM1 PLK5 HSPA1L ZBTB46 RCC2P3 CTB-60E11.11 SSTR3 DNAH17
SSX4 SSX4B KRT8P23 LACTBL1 FAM90A1 NAP1L4P2 TUBB8 OPN1MW2 AMYP1 SCGB1D4 AC226119.4 TNN SLC22A1 ASCL1 ARL14 LELP1 PPP1R15A MAEA MOGAT2 GIP GLT6D1 ASPHD2 MGAT5B TMPOP1 ASNSP6
CRYBB1 NANOS3 ZNRF4 CTC-661I16.2 RSPH10B2 TAF7 RP11-807H22.5 IL20 CARD11 WAS MFAP1P1 CFAP57 CACYBP CHORDC1 STOML3 PGBP PDZK1 RP6-43L17.2 TAF7L PPP1R17 SELPLG RP11-157F24.1 AFP PROZ PHYHIP
KRT18P48 ACTRT2 DUSP5P2 PCNPP3 TSPYL2 TRIML1 RP6-43L17.1 BFSP1 RP11-149P14.1 RP11-89B16.2 UBE2V1P4 RP11-599B13.9 VCX3B KPNA7 AL590235.1 TF LMX1A WNT8B PNOC RP11-504E21.1 FBXL14 SYT3 NPIPB7 FGG WNT3A
FNDC9 RHNO1 RP11-665C14.1 C9orf57 NEK11 MEIOSIN SLC25A5P4 IFNL1 DRC1 MTCO3P22 FGA RAB17 CTD-2613O8.1 SERPINF2 AHSG RP11-134L4.2 HSPE1 MTRNR2L3 GARIN3 OR7E158P CRYBG2 RPL13AP2 OR6D1P RP11-93K22.1 KRT18P17
AHSA1 KCNK18 HNF1B APOC3 IFNA2 GRHL3 RDH12 LHX8 FAM53A HMOX1 H2AC18 RP5-850E9.3 AMY1C RP11-700F16.2 MTND4P12 POU2F2 APOA4 ZNF646 ADAMTS19 SART1 ARL14EPL RANGAP1 RP11-10A2.1 SLC22A7 NUTM2HP
RP11-313I2.7 HSPA4 GPA33 GSTA3 GADD45G H1-3 ZFR2 APOA1 CHORDC2P ARSH OR7E106P PLA2G1B FGB LIM2 OTX2 CPNE6 CCDC9 GCGR AL137860.1 KLK6 H2AC7 CRTC2 C7orf57 H2BC9 UNC93A
BAG3 C2orf78 ASGR1 SALL3 KRTAP10-1 FAM47DP HP CTD-2587H24.4 STX3 DAGLB GNRH2 PPM1H ALOX12B C4orf50 TNP2 LCK RPL6P5 RNASE10 R3HCC1L GCNA RP11-76N22.1 TTR GJB1 RP11-106J23.1 MRPL18
